# lung cancer (part 3 of 3)

Organism: Rattus norvegicus
Source: Rat Genome Database disease ontology annotations
Further genes annotated only to more specific terms: 1058
Evidence codes: IAGP association of genotype and phenotype; IEP expression pattern; IMP mutant phenotype; ISO sequence orthology; ISS sequence or structural similarity

A respiratory system cancer that is located in the lung.

Genes annotated directly: ISO from ClinVar, continued:
Kel, Arpc5l, Slc9a4, Fbxo16, C2h5orf34, Zfp667, Nfrkb, Cntrob, Vps8, Kcnu1, Dnajc21, Satb2, Tfr2, Rhobtb3, Zmynd12, Dnd1, Tpte2, Mbd3, Prkci, Khsrp, Dnajc13, Vrk1, Zfp251, Lars1, Cfap95,
Acbd6, Lrrfip2, Toe1, Gabrg3, Zg16b, Ablim3, E2f7, Ddx60, Pola1, Wdr89, Smc1b, Adamts12, Etv1, Rheb, Tie1, Wdr24, Pde4d, Sppl3, Adh1c, Anapc2, Eri3, Acsl5, Anks1b, Wdr38, Rfc4,
Il1rap, Mocos, Ksr1, Cad, Srp72, Wrnip1, Ntpcr, Trmo, Gbp4, Krt18, Dennd2c, Itih4, Rsl1d1, Avpr2, Kcnab2, Dek, Crem, Gfus, Stx2, Nsa2, Ctnna2, Zbbx, Dcbld1, Usp11, Mbp,
Acsm1, Heca, Yae1, Znf599l-ps1, Mex3d, Nt5dc1, Vars1, Arhgef12, Eif4g3, Tmed1, Myof, Arhgap21, Zdhhc19, Slc43a3, Trpv5, Ap3d1, Tpd52l2, Vgll3, Taok3, Slc22a4, Mtmr1, Rev1, Dlg4, Mtrf1l, Rtkn2,
Ntn1, Postn, C10h17orf75, Slc8a2, Washc4, Dyrk2, Chic2, Rps3, Stk25, Ddx39a, Gbf1, Meltf, Memo1, Git2, Ccdc13, Ablim2, Heph, Dynlt5, Notch2, Jag1, Cenpv, RT1-A2, Trmt2b, Nat14, Pde8b,
Cyp46a1, Kat5, Nav2, Kat2a, Tomm20, St3gal6, Ogt, Ppm1j, Plpp3, Tmem184c, Bicc1, Ntsr1, Cyb5b, Plcd3, Znhit1, Adamts4, Alpg, Stap2, Myh15, Rock1, Ect2l, Capn1, Fosb, Ubn1, Isca1,
Eif4a2, Adarb2, Piga, Golt1b, Slc15a4, Ccne1, Irag2, Eif3j, Uchl3, Bdp1, Sanbr, Elof1, Itgae, Ica1, Psma7, Atxn7l2, Anapc1, Ptk2b, Myo1g, Tnfrsf13c, Comtd1, Smyd4, Gse1, Pgm1, Tgfbr1,
Camta1, Hemk1, Smo, Samhd1, Chchd2l2, Myo5c, Bche, Pcbd2, Nyap2, Cct3, Slc1a5, Vmp1, Angpt4, Polr1e, Ppef1, Sulf2, Btf3, Pan3, Npdc1, Sfmbt1, Crtam, Themis2, Sos2, Ano4, Corin,
Rimkla, Mipep, Lrch1, Lin7b, Nop53, Ece1, Glrx, Cacna1g, Zfp236, Usp13, Bltp2, Prss37, Fam114a2, Rad17, Slc1a7, Khdc4, Rpain, Cnn2, Ralgapb, Lrrc59, Lgals5, Ptchd4, Atp13a5, Rpe, Prmt3,
Itgb1bp1, Pdxdc1, Ltbp3, Aptx, Arhgap22, Adam2, Araf, Tusc3, Tardbp, Pald1, Trim37, Oxa1l, Myt1, Zfp143, Rxfp1, Flna, Slc71a2, Prps2, Zfp64, Ostf1, Dhx9, Ccni, Osbpl9, Nr1d1, Rapgef6,
Ngly1, Tekt3, Amt, Sco1, Kiaa0319l, Gtpbp1, Ccnf, Nav3, F8, Thumpd3, Zranb3, Trim58, Ints13, Unc13a, Ercc3, Hecw2, Fxyd1, Plppr3, Pdia3, Sfxn2, Acer2, Lrp4, Sf3b1, Klf11, Gphb5,
Ipp, Zbtb41, Aloxe3, Ap2a1, Wdr33, Tmc4, Srbd1, Pgs1, Ptbp1, Ccdc112, Lilrb3, Heg1, Meis3, Map2k3, Cdhr3, Slc3a2, Fabp6, Acsl1, Ajap1, Brf1, Ppwd1, Racgap1, Ces4a, Ralb, St3gal4,
Chodl, Wdr90, Ap3s1, Atp6v1c1, Klk12, Itpr2, Mfsd11, Usp28, St8sia6, Syt7, Uba6, Alms1, Slc25a24, Akap7, Ager, Aldh16a1, Med13, Camkk1, Nqo2, Itga2b, Cpz, Abcc4, Tex9, Bhmt2, Pcgf6,
Dmtf1, Lamb3, Ccnd2, Noc4l, Gapvd1, Rhoq, Ep400, Havcr1, Pde1b, Ccdc18, Decr2, Ttc39c, Csf3r, Dennd3, Pgm5, Hsd3b7, Sgpl1, Fcho2, Neurl4, Slamf9, Gramd1b, Wdr26, Tenm1, Ahnak2, Cylc1,
Ms4a3, Crybg2, Tmem94, Pum3, Ltbp1, Map3k21, Pex14, Cdh22, Elp4, Mcm6, Psmd4, Rplp2, Arhgap33, Ppp1cc, Spryd3, Eml1, Dnah9, Oxr1, Lsp1, Dnajc27, Klrb1a, Eml2, Ubac1, Disp3, Ccar1,
Zcwpw1, Megf6, Drgx, Marchf10, Mrpl4, Gstcd, Bet1, Adam18, Adgrb2, Ttc17, Abcd2, Add1, Ddx19a, Slco5a1, Sgta, Tiparp, Far2, Sucla2, Clasp2, Gemin8, Haao, Tslig2, Slc26a6, Auh, Rassf2,
Tmem39a, Lrp3, Hipk2, Sorcs3, Pla1a, Samd14, Afg2a, Tsacc, Miip, Eya4, Lclat1, Asap1, Arfgap3, Cog7, Fut4-ps1, Prkcb, Mrpl35, Pinlyp, Rlbp1, Nos3, Sh3pxd2a, Birc2, Ndufb10, Syn2, Prr22,
Nxf3, Hexa, Fam3c, Cct6a, Gcfc2, Sf3a3, Rtca, Ndufs1, Mpp3, Rgs12, Ildr2, Cnot6, Folr2, Cep128, Ccdc148, Mios, Vstm2b, Nr5a2, Zbtb21, Pglyrp4, Slc8a1, Kif21a, Brd3, Slc35a5, Prr5l,
Nabp1, Camta2, Igsf9b, Tmem167a, Ppdpf, Grin3b, Etv3l, Igf2r, Kcng4, Ubap2l, Dcun1d4, Atp6v0a1, Unc13c, Dusp5, Cept1, Hhla2, Rhcg, Cxcr1, Nup93, Hdac10, C4bpb, Xrra1, Cip2a, Mettl26, Gpatch4,
Nup214, Smg5, Trio, Hdac3, Pdk2, Ltn1, Ganc, Adck5, Tln2, Aasdhppt, Gp6, Vps13a, Ncoa4, Etl4, Wdr4, Pfkp, Sphk2, Itm2c, Rgs13, Akip1, Dnm3, Nub1, Atp1a2, Huwe1, Cd34,
Kcnn1, Xkrx, Skp2, Rrbp1, Sh3yl1, Tpra1, Mmp28, Nfia, Tmem131l, Nmt2, Lhfpl6, Vps50, Csad, Parp2, Hspbp1, Stat6, Anp32e, Rab40c, Wasf3, Acadsb, Ampd2, Smap2, Got2, Nr0b1, Wsb1,
Angptl4, Brsk1, Lap3, Enox1, Morn1, Mast3, Gemin5, Tkfc, Il22ra1, Plekhh2, Nsg2, Ifi35, Neb, Wipf1, Tmtc3, Adat1, Fam78a, Cntnap3, Srms, Inpp5k, Nek10, Pon1, C2h4orf33, Cnpy2, Unc5c,
Ctsz, Mtmr10, Strn3, Scaper, Spring1, Gldc, Thap4, Itgb2, Spire2, Entpd2, C1h9orf85, Dlg1, Uck2, Hadhb, Zg16, Grxcr1, Galnt2, Paqr7, Efcab6, Khdrbs3, Evi5l, Clec4d, Rabepk, Tk1, Atxn2l,
Acss2, Tagln2, Clk2, Nckap5, Cdc40, Akap13, Kbtbd12, Zfp212, Eef1akmt3, Sntn, Cep57l1, Elavl2, Hmcn1, Slc6a9, Galnt1, Stxbp3, Rapgef3, Dnai1, Ss18, Garnl3, Dram1, Cdc42bpa, Polr1f, Lrrc49, Ssbp2,
C11h3orf52, Ift25, Ctnna1, Spink5, Fry, Serpini2, C6h14orf132, Rufy2, Tmem175, Ebi3, Ddx46, Mettl21a, Alkbh8, Cnfn, Cstf1, Scmh1, Oca2, Stim2, Siglecf, Ldhc, Zfp609, Pygb, Mpp1, Prdx3, Rassf7,
Aldob, Pdcd5, Fbrs, Abraxas1, Vav3, Abca5, Zmym1, Ephb4, Kansl1l, Gpbp1, Peak1, Gcn1, Pja1, Cttn, Snx27, Akr7a3, Dock4, Ryk, Kif17, Cry2, Sftpd, Dhx33, Creld2, Rab6a, Arl13b,
Plxdc2, Ccdc88b, Slc44a3, Rcn1, Rps9, Lgals8, Gpr161, Dtx2, Zdhhc2, Kalrn, Tgfb2, Ambp, Klrd1, Gsdme, Fcsk, Soat1, Agfg2, Man1a1, Rad54b, Elmod1, Psmd7, Slc14a2, Gabra2, Gbe1, Retreg1,
Klrc1, Wdr70, Cnot3, Slc36a1, Ing5, Mccc2, Oaz1, Sp1, Esrp1, Fn1, Prtfdc1, Kptn, Rpl9, Fbxl4, Wfdc11, Rab6b, Ice1, Zfp287, Cox7a2, Wbp11, Srrt, Elf3, Med23, Kif13b, Cep250,
Alpk1, Gcnt1, Syne1, Trak1, Ptprm, Ung, Rnf4, Cdk11b, Itsn1, Pstk, Ppp1r21, Tpcn2, Nrg1, Map3k2, Tbc1d1, Loxhd1, Ccdc15, Arid1a, Bcl2l13, Haus7, Rimoc1, Sctr, Eno1, Srpk3, Zfp335,
Ccdc174, Adgrl4, Cul2, Mical1, Rack1, Sema3d, Six4, Qtgal, Ephb6, Prss22, Dhrs11, Ncoa2, Mrps18a, Tmem120a, Esyt2, Col15a1, Asah1, Osr2, Exosc2, Adcy6, Ttc8, Capn6, Tmem150b, Dcbld2, Uaca,
Tnfrsf11a, Nsmaf, Tspan3, Mtss1, Nnt, Slc60a1, Gabrr1, Grn, Trim3, Cc2d1a, Tns4, Cpvl, Zfp280d, Rab35, Rnf145, R3hdm4, Rasip1, Pop1, Clca2, Tox4, Zfp174, Cdo1, Gtpbp2, Rbm26, Snrpa1,
Crim1, Uchl1, Riok2, Pom121, Sf3a1, Aldh1a2, Trmt5, C2cd5, Ing4, Afap1l2, Thsd4, Senp5, Nid1, Xpr1, Mcat, Mphosph9, Aldh1l2, Map4k3, P4ha1, Eps15l1, Coq4, Sec31a, Rai14, Adgrf1, Rab21,
Tmem182, Oaz2, Ushbp1, Cdkn2d, Chn2, Muc13, Ino80, Tubb6, Hoxd8, Rab18, Il17f, Lgr4, Card14, Arap2, Dpp6, Uevld, Slc38a9, Stpg2, Akr1d1, Glmn, Zgrf1, Nrp2, C7, Rmnd5a, Tst,
Elmo3, Tacc3, Ccdc74a, Fbxo4, Stxbp5, Epha1, Nop58, Spag17, Oxtr, B4galt5, Hsdl1, Ggt5, Thop1, Ska2, Lins1, Ppp2r3b, Col17a1, Scin, Trim5, Gnptab, Adat2, Hck, Sympk, Ube3b, Ruvbl2,
Ppp1r8, Carmil1, Fbl, Vnn1, Cpped1, Plch1, Mrpl43, Hsd11b2, Fermt2, Emid1, Enox2, Mlf2, Slc12a6, Eif3l, Gapdh, Dnah7, Tmed6, Stard3, Wapl, Zmiz1, Apoc1, Spty2d1, Klhl24, Psat1, Timeless,
Csnk2a2, Capns1, Irx1, Alx1, Copg2, Sp100, Top6bl, Togaram2, Ampd1, Mgat5b, Trappc2l, Prpf39, Ggnbp2, Prrc2a, Mfsd2a, Selenon, Asgr1, Wnk1, Sema4b, Sit1, Ift20, Kiaa0930, Extl1, Golga4, Ms4a15,
Dhx57, Eif4b, Erbb4, Ik, Slc18a2, Nek6, Epas1, Pdhx, Mbd2, Sec23b, Glrx3, Septin11, Vamp4, Golga7b, Astn1, Ywhah, Ube3d, Tpcn1, Eif2s2, Sgpp1, Supt16h, Chaf1a, Marchf6, Alx3, Mepce,
Abi1, Klkb1, Otud3, Yaf2, Angel1, Nt5c3b, Zdhhc20, Tnks2, Ahctf1, Slc6a14, Epha10, Dipk1b, Apbb1, Carf, Adgrv1, Acp5, Tsen2, Hap1, Cmc2, Arhgef25, Podn, Ap2m1, Esf1, Clcn7, Pds5b,
Aoc2-ps1, Rpa1, Katnal2, Ttc7b, Sult6b1, Ftsj3, Col18a1, Gphn, Chuk, Dnmbp, Ano7, Spata6, Pld1, Shtn1, Slc13a3, Trrap, Col19a1, Ptpn13, Pgrmc2, Lonp1, Ltf, Hdgfl3, Prkag2, Rnft2, Bzw2,
Smpdl3a, Setd6, Ppp1r7, Gon4l, Serpinb5, Exoc7, Il1r1, Ift140, Prkcd, Cxcl1, Map3k1, Hnrnpa3, Slc15a1, Wdr17, Hsph1, Atg2b, Ctdspl2, Zfp449, Gtf2h1, Pafah1b1, Muc4, L3hypdh, Spa17, Gins2, Usp14,
Ccdc39, Med4, Dnah14, Tmprss11e, Slc66a3, Tti2, Sri, Nmrk1, Amz1, Tmx3, Adcy3, Muc16, Ezr, Hectd3, Zranb1, Rock2, Slc24a2, Tmem120b, Nrxn3, Ndel1, Txnrd1, Il18r1, Hars1, Sack1e, Mapk8ip1,
Lpp, Bclaf3, Kctd5, Cacna1h, Asb5, Gtf2e1, Rap1gap2, Pwwp2b, Adh5, Ceacam15, Ssbp4, Parp9, Vps52, Polr2g, Akna, Pibf1, Gria3, Helb, Evc, Rcan1, Spx, Mydgf, Atg10, Spag9, Msi2,
Dnajb5, Becn1, Spast, Tgfbrap1, Zdhhc11, Septin14, Galk2, Eef2k, Hcn1, Gdap2, Drc1, Susd3, Rps6ka2, Slc12a9, Pinx1, Rps6ka3, Hoxa1, Klhdc2, Kif18a, Ddx18, Gfpt2, Lrpprc, Csf1, Ino80c, Pitpnm1,
Retsat, Arhgap24, Usp9x, Cerkl, Gimap6, Pbxip1, Mak16, Lgi3, Ablim1, Sack1h, Mknk2, Kcnh1, Gsta1, D2hgdh, Ilf3, Kdm3a, Tmem127, Rad21, E2f4, Agk, Mms19, Ccdc93, Dock5, Akt3, Tmc7,
Naa25, Ddr2, Ripor3, Hnrnpul1, Tm4sf1, Arpc3, Crppa, Pidd1, Tmed5, Polr3gl, Spata21, Tmem178b, Dbnl, Cdyl2, Ephx2, Drc11, Rbbp5, Cdh20, Nol7, Plekhs1, Tra2b, Gtpbp10, Dhx40, Lpo, Acad10,
Cib1, C9orf72, Zkscan4, Gls, Lamtor4, Rem1, Cntd1, Ofd1, Slc26a9, Zcwpw2, Dhrs7, Dnaja3, Adamts7, Akap11, Daglb, Mtus2, Tulp1, Fchsd2, Il20ra, Samd12, Cacna2d1, Azin1, Fnta, Rps6kl1, Igflr1,
Nmd3, Skic3, Bltp3b, Cenpt, Hao1, Ccdc134, Pxk, Rad9a, Sytl1, Lmcd1, Slc35d4, Lmo7, Rbpj, Sptbn4, Apba1, Tcp11l2, Cdh26, Sh3gl1, Spef2, Plekhg3, Syt14, Imp4, Atp8a2, Scrib, Fank1,
Farsb, Alg6, Rpl22l1, Togaram1, Strip1, Serpina3n, Zan, Nxpe3, Serpinb7, Acox3, Entpd4, Pitpnc1, Adgra3, Wiz, Cdh4, Pogk, Slc5a1, Ccdc24, Fcrl6, Rhou, Cog3, Cchcr1, Copb2, Amph, Wdr86,
Edf1, Mpp4, Syncrip, Tspan17, Tacc2, Pam, Aatf, Cenpp, Dcps, Psme4, Tmem52, Noxa1, Fam168b, Bfsp1, Epyc, Rpl19, Popdc2, Ppp3cb, Nfu1, Lrrc36, Ylpm1, Dennd4b, Nol8, Aurkb, Cenpl,
Tjp3, Actr10, Snrnp200, Mib1, Cnbd2, Hs1bp3, Traip, Dctd, Lcn12, Ugt8, Ncbp2, Qrsl1, Ell, Ccdc159, Cxcl16, Cngb3, Gatd3a, Phkb, Nudt17, Adcy7, Lsg1, Smndc1, Arhgef16, Asphd2, Supv3l1,
Scn2b, Poteg, Crot, Stag2, Scara5, Igf2bp3, Smim7, Marf1, Rgl2, Rpl27a, Ibtk, Nup107, Tcp11l1, Ssr4, Mcm9, Atg16l1, Brat1, Sqstm1, Hsp90b1, Ttll4, Micos13, Cyren, Upp1, Def8, C20h6orf89,
Gphra, Ipo9, Acap1, Skint10, Rrp7a, Golga3, Mug6, Ints3, Tmed9, Rapgef2, Dlgap1, Maf1, Pfkl, Grhl1, Sh3glb2, Dynlt1, Nucb1, Cep192, Wdr72, Pros1, Slc22a1, Cep72, Usp25, Cdh10, Nexmif,
Gjb4, Ipo8, Smarcc2, Nap1l4, Rtn3, Slc35f5, Qsox2, Fancd2, Ca9, Kpna1, Dnajc10, Adhfe1, Abca8, Ppfibp1, Nsd3, Dmac2l, Klhl6, Smpd4, Nsun3, Esyt1, Mtch1, Mmp15, Tctn2, Grk5, Rab28,
Zmynd15, Cops3, Drc3, Rbm39, Atp8a1, Rapgef5, Mybl2, Agbl2, Pabpc1, Itih2, Gab2, Kcnh7, Ifngr1, Fbxo7, Akr1e2, Dpy19l4, Eif4a3, Ehbp1, Atg9a, Csmd2, Chchd2, Cep57, Stam, Tax1bp1, Klc2,
Hdac4, Vdac3, Pigp, Ccdc42, Ada, Atp6ap1, Rarres2, Usp33, Ppil2, Tbc1d5, Ssh1, Cpne8, Psme2, Dnaaf5, Igf2bp1, Rab11fip3, Poglut2, Larp1, Ush2a, Stt3a, Arhgef18, Rap1b, Tmem263, Dip2b, Sema3g,
Cfap43, Zpr1, Galnt8, Slc13a4, Farp1, Mipol1, Casp12, Gzmk, Hdac6, Clec10a, Slc39a2, Cox18, Enpp2, Adad1, Kank2, Arhgap25, Atp13a4, Ramac, Plxnb3, Ptpn21, Mast4, Kcnq1, Glcci1, Lat2, C16h19orf44,
Cgnl1, Scaf8, Tnni3, Tmem50a, Mier1, Pipox, Grsf1, Grm4, Lcat, Lamp3, Itgax, Orc4, Ccdc124, Slmap, Asl, Bard1, Trim44, Vash1, Zfp638, Dnaaf10, Map7, Sema6b, Nup210, Fam171b, Grik2,
Tdrd12, Kcnab1, Pign, Ppp4c, Zyg11b, Sytl5, Dlg5, Thbs1, Acsf2, Dennd2a, Gpn1, Zfp707, Phf2, Garre1, Matn2, Usp12, Dmxl1, Cstf3, Guf1, Dchs2, Bmp8a, Plcl1, Gxylt2, Trim39, Ubap2,
Arhgap12, Clpb, Arhgef10, Pwp1, Ighmbp2, Mybpc3, Slc27a4, Slc2a6, Col12a1, Pkhd1l1, Ipo7, Nap1l1, Prrc2c, Gda, Cfap107, Vtcn1, Fzd6, Flywch1, Nfasc, Tenm2, Cnot9, Kif11, Pappa2, Amhr2, Ctso,
Ppp1ca, Map1s, Tbc1d12, Tln1, Kif1b, Gak, Rassf5, Gpatch2l, Eprs1, Crisp2, Peli2, Lpcat1, Samm50, Pnpt1, Fbln1, Bicdl1, Lamc1, Trank1, Bcas3, Tmed10, Gtf2b, Rab3ip, Mcph1, Pde12, Ank1,
Ncapg2, Acot7, Dpp3, Aqr, Cenph, Ttc7a, Dnaaf1, Acvr2a, Tlk1, Hnrnpll, Tcf12, Astn2, Irx6, Cd209d, Cdx1, Cul7, Npc1l1, Ikbkb, Epb41l2, Yipf4, Hmg20b, Ros1, Ankrd23, Ppp6r3, Nat9,
Hectd4, Ano2, Smtn, Arhgap15, Clec9a, Scrn1, Fam161a, Ctnnbl1, Cdc25b, Azi2, Ppp4r1, Galc, Hspa13, Alpl, Lrig1, Adgrf5, Fmnl1, Msra, Tmem135, Sash1, Sugt1, Btaf1, Nxph1, Yju2, C2h5orf22,
Fam110a, Prkra, Foxn2, Aup1, Wnt5a, Tas1r1, Tstd2, Atrnl1, Slc10a7, Czib, Dcaf13, Etfbkmt, Srsf3, Map9, Gtf3c5, Snap25, Mtmr3, Eif3m, Tonsl, F11, Arhgap1, Gtpbp8, Ehd2, Hdlbp, Cep135,
Celf3, Tysnd1, Zkscan2, Chmp4b, Cnnm1, Sstr1, Gas7, Fads2, Svil, Tmem170a, Sfxn4, Usf1, Tex10, Cep131, Ints1, Mrpl28, Slc38a2, Ift54, Zfp62, Adgrl2, Abcc3, Arglu1, Dcxr, Atad1, Slit3,
Mllt10, Micu3, Agap2, Nono, Tspan13, Ndufaf5, Hormad1, Ube2z, Man2b1, Atp11b, Aass, Akirin2, Rnf185, Gpc2, Ift56, Bace2, Magi1, Wdr45b, Ulk1, Gdi1, Copg1, Cbx5, Snap91, Dgkb, Nrbp1,
Zfp36l1, Mgrn1, Eps15, Trim24, Uqcr11, Megf10, Syndig1, Tmem260, Snai2, Ell3, Usp37, Taf12, Cacna2d3, Limk1, Bcar1, Acsl6, Ttk, Cpxm2, Anxa4, Rnf114, Arl4a, Zfp326, Cul5, Naa30, Qrfpr,
Spint1, Aplp1, Agps, Ulk3, Ldb3, Zdhhc21, Tspan18, Fam234b, Tap1, Cux1, Odc1, Smad2, Ppp6r1, Tspan11, Prdm14, Adam8, Slc35a3, Muc2, P2rx3, Map3k9, Runx2, Sppl2b, Fgg, Mbtps1, Syce1,
Dcaf5, Gusb, C5h1orf50, Mapk8ip3, Ovch2, Terf2, Vit, Potec, Pip5kl1, Acrbp, Abcb1a, Slc4a9, Nek5, Ttf1, Rspo1, Ptprn2, Exoc3l4, Anxa3, Lax1, Txndc9, Pc, Ctag2, Cnih3, Supt5h, Igfn1,
Cpsf7, Etf1, Armc5, Arhgef39, Basp1, Lzts1, Cilk1, Rasd2, Tm4sf5, Fst, Ptpn4, Rbm42, Nxn, Rasef, Dus3l, Sv2b, Mob3a, Ryr1, Dpp10, Zbtb7c, Rdh13, Bco1, Zfp592, Osmr, Stab1,
Map3k13, Lgals3, Itpr3, Rnf10, Tbc1d31, Fkbp9, Serpina5, Tpmt, Zfp354a, Pgd, Mettl9, Rgs4, Dpy19l3, Phf3, Hira, Rcc2, Ccdc27, Rab14, Wdr44, Bmp5, Neil2, Bcl2l12, Trpm2, Pdia5, Specc1,
Nfe2l2, Thoc5, Rabgap1, Zc3h12c, Spns1, Alkbh5, Pou2f1, Hpse2, Prdm15, Mtmr4, Dnajc1, Mrc2, Abcb8, Htra4, Ttl, Swt1, Rtraf, Helq, Pcdh1, Shoc1, Arfgef2, Sh3bp5, Bap1, Plxnd1, Ttc38,
Naa15, Gadl1, Hmgxb3, Itpkc, Atp2c1, Nudcd3, Atp2c2, Igsf8, Zfp521, Plvap, Zfp160, Scrn3, Bpnt1, Synj1, Tmem255b, Med16, Kcnv1, Ncbp3, Gart, Adcy4, Dgkd, Blvra, Plekha4, Galnt5, Hp1bp3,
Galnt7, Naga, Ncs1, Hdac7, Ptdss1, Pxdn, Kars1, Rnf44, Ythdc2, Cd86, Plpp4, Atp6ap2, Slc71a1, Ubac2, Gtpbp4, Trpc6, Kdm2a, Apoo, Akap6, Kif22, Casp2, Exoc2, Mta2, Rps6kb1, Spint2,
Trim68, Tfeb, Mindy3, Ptpn9, Tnrc6a, Six6os1, Cdca7, Tram1, Pde4dip, Slc22a23, Shc2, Cbx3, Sfxn3, Dapk2, Cyp21a1, Pde4b, Fam204a, Shf, Srrd, Nle1, Mtm1, Xrcc6, Cpeb1, Dnaaf11, Cyld,
Orc2, Arhgef10l, Tfap2c, Cdc123, Snx13, Pfkfb3, Jtb, Aldh3a2, Arhgap10, Tatdn1, Eif2b5, Uggt2, Nagk, Ppm1h, Usp34, Il17re, Zfp75d, Kcnab3, Tmem8b, Zfp26, Ndrg4, Brwd3, Nolc1, Laptm4b, Nlgn1,
Lrig2, Kif2c, Grk3, Cyth4, Myh10, Tdrd5, Med12l, Map4k2, Cacng6, Lhx6, Krabd3, Pdlim5, Prr19, Rida, Nbeal2, Il31ra, Nell2, Dstn, Capn8, Snrnp40, Eef1b2, Vps36, Phf21a, Lifr, Cfap221,
Atxn3, Pstpip2, Med27, Rbfox2, Acaca, Pld4, Anxa5, Trpc4ap, Srek1, Grip2, Keap1, Nfic, Catspert, Efcc1, Oard1, Lrrc41, Iyd, Abca8a, Coa8, Mthfr, Ift172, Cdh13, Psmd11, Ddx27, Ubr2,
Sema4f, Pitpna, Xylt1, Atxn2, Kctd17, Rars1, Cbfa2t3, Dis3l2, Gli1, Siah3, Etnk1, Mrap2, Comp, Mvp, Arih1, Strn, Rassf8, Tmc1, Dock11, Cnppd1, Ddrgk1, Actr3, Hgs, Fbxw2, Parp6,
Uggt1, Ndufa13, Syde2, Vwa5a, Elovl5, Kif2a, Ruvbl1, Tnr, Ndc1, Gstm2, Lpin3, Cdk5, Ccdc117, Tmtc4, Arsb, Kdm1b, Tug1, Fbxo33, Elp1, Plscr1, Ncapg, Lrrk2, Dvl2, G2e3, Eml3,
Cd2ap, Clstn1, Lpin1, Necab2, Gabbr1, Gpat4, Eif2s3, Mrps30, Mcm8, Rwdd1, Mrps35, Gosr1, Rabgef1, Aldh4a1, Cdk5rap2, Dmbt1, Gys1, Rptor, Eif2d, Hspa5, Cplane2, Npc1, Bub1, Eef2, Suclg1,
Guca1b, Mtif3, Tmem216, Scrn2, Yju2b, St14, Lamc3, Hjurp, Parp4, Sun1, Abcc5, Uprt, Usp22, Prdm16, Pknox1, Dennd1a, Ufl1, Plekha8, Tubgcp6, Ripk2, Rttn, Pyroxd2, Ptar1, Asph, Atg101,
C14h5orf52, Rab3gap2, Daw1, Vav1, Golph3, Sfmbt2, Amdhd1, Cxhxorf38, Iqcc, Pear1, Por, Mcoln1, Tspo2, Akr1b10, Oas3, Ap3m2, Pwwp3a, Faah, Qrich2, Myt1l, Chchd3, Ephb1, Rubcnl, Zdhhc6, Ube2d1,
Sec61a2, Asb13, Mettl25, Klc3, Notch3, Usp1, Crispld2, Ugdh, Dnajc5g, Supt6h, RT1-Db1, Wdr41, Rdh8, Epg5, Tcf7l2, Crtc1, Abca9, Ddx21, Notch1, Emc3, Dhx32, Fap, Sh3bgrl3, Naalad2, Smad6,
Psme3, Gpd1l, Kcnn4, Cp, Pak3, Golga2, Ccnh, Muc20, Cacna1e, Zfp14, Mrps5, Rpl38, Usp40, Fam81b, Dscaml1, Jakmip1, Prkar2a, Ggcx, Tbc1d2b, Smc2, Ar, Gpatch3, Bub3, Qpct, Tp53bp1,
Scg2, Naf1, Ago1, Ogg1, Tmem145, C13h1orf116, Eif5b, Ppfibp2, Cspg4, Steep1, Ints11, Ube2u, Msmo1, Edem3, Cog4, Slc4a11, Lcmt1, Msx2, Smyd3, Nbas, Utp6, Gnl3l, Pigs, Fam13b, Zfp36,
Iws1, Ncbp1, Bricd5, Hormad2, Casp1, Acap3, Cables2, Muc5b, Grid2, Mlph, Wdtc1, Syngr2, Fbxw9, Smu1, Wdr3, Abcc9, Tns1, Cdk5rap3, Tom1, Sema3c, Abat, Zw10, Snx12, LOC100909998, Psma5,
Cpm, Zfp597, Per2, Copz1, Hnrnpdl, Stk32c, Clip4, Nme3, Rgs11, Blk, Spag7, Ccne2, Clic2, Uchl5, Xist, Lrrc74a, Frmd1, Pnpla2, Cps1, Usp30, Arhgef40, Dock1, Armc3, Pnkp, Marveld3,
Rsrc2, Clasp1, C1h15orf40, Mon2, Rap1gds1, Sema6d, Sel1l3, Rpl7l1, Ensa, Mospd3, Ltbp2, Nfe2, Piezo2, Pitrm1, Nova1, Obscn, Cd226, Nfkbiz, Cnnm3, Cnot12, Amigo2, Fhod3, Eif1ad, Zfp354c, Baiap3,
Zer1, Ncf2, Sbf2, Thumpd2, Incenp, Lrfn5, Polr2k, Crisp1, Sycp2, Phf14, Rab27a, Mroh8, Ephx3, Pgm2, Cep41, Pcm1, Zmynd8, Cul3, Chchd7, Ssh3, Fbxl5, Skap1, Zng1a, Klhl3, Thrb,
Ipo4, Mapk7, C20h21orf58, Eral1, Chmp1a, Plxna3, Sfswap, Med25, Zfp523, Zcchc4, Fam120c, Abhd16a, Actr8, Syt12, Prkcsh, Dtx3l, Sec11c, Cpb1, Trim66, Copb1, Recql5, Gfap, Naa60, Pbrm1, Tcp11,
Ak7, Slc39a8, Xkr8, Hspa12a, Gp2, Mtrex, Tmprss13, Pimreg, Dnajb2, Smpd2, Ulk2, Tnfrsf18, Lars2, Sidt2, Slit2, Zfp541, Copa, Cmss1, Evpl, Adam11, Rps6ka6, Ticrr, Snrnp27, Plxdc1, Mrgbp,
Ptgr1, Thra, Ergic1, Zgpat, Dnajb14, Aftph, Arf5, Impg1, Cyb5r1, Clstn2, Acyp2, Ankrd6, Cdh7, Krt4, Aim2, Accs, Atg3, Ctse, Itprid2, Dtna, Cpeb4, Znf568l-ps1, Akap10, Lin28b, Helz2,
Plod2, Hoxd9, Nfix, Themis, Cmip, Meis2, Grk4, Ptprt, Hemgn, Arpc2, Heatr5a, Helz, Zdhhc4, Creg1, Acbd5, Blcap, Chd8, Flacc1, Srsf4, Rasgrp3, Smap1, Unc45a, Chtop, Robo4, Myom2,
Heatr1, Hrg, Ppat, Adamts5, Lfng, Dhrs7b, Cab39, Srgap1, Sgk1, Psmc5, Bmper, Tnfrsf25, Chst9, Casz1, Ptpn23, Fignl1, Gramd4, Inhbc, Rngtt, Rpl23a, Adam22, Llgl2, Pip5k1c, Zfp111, Klhl28,
Ncor1, Slc39a11, Pcyt1a, Anks1a, Dbi, Bsdc1, Zfp711, Fnbp4, Tmprss5, Ddx1, Scn11a, Olfm3, Cachd1, Limch1, Lef1, Slc6a13, Psmc6, Ccno, Orm1, Abca2, Nsun6, Marco, Smc6, Pola2, Kntc1,
Cast, Rps6ka1, Vamp8, Eapp, Pih1d1, Adamts20, Flnb, Usp15, Gpr107, Trhde, Trpm4, Cpd, Galnt13, Slc44a5, Rnf215, Pgk1, Spink6, Peli1, Usp36, Ythdf2, Trim52, Sec16a, Tead2, Emsy, Nek11,
Cadps2, Bpifb2, Anks3, Cnot1, Col24a1, Acsf3, Cln3, Cyp2s1, Rab31, Creb3l2, Babam1, Gucy1b1, Ssbp1, Rai1, Mettl17, Lrrc46, Snw1, Klk7, Cpne6, Ppme1, Slc22a5, Tpm1, Brd4, Tada2a, Ints10,
Il5ra, Tle5, Mag, Strada, B4galnt4, Tm7sf2, Hook3, Slc4a8, Ankrd13c, Hip1r, Vps13d, Btg2, Dcaf8, Cand2, Polr3e, Srebf1, Dact1, Katnb1, Scel, Aimp2, Lsr, Ssb, Ppp2r2a, Bcl9l, Lrch3,
Asmtl, Slc9b1, Fbln5, Tek, Vwc2l, Sez6l, Rnf150, Pkmyt1, Mdga2, Adi1, Erlin2, Tuft1, Colec12, Egflam, Mrs2, Cldn15, Nrp1, Yeats4, Rint1, Spata17, Aldh1l1, Ube2d3, U2af2, Mrpl32, Tet1,
Adcy2, Iqgap2, Tenm4, Trmt11, Pcnx3, Rad18, Arhgef11, Kif1a, Tle1, Crybg1, Scnn1b, Slain1, Itgb8, Ugcg, Rgs8, Cit, Nt5c2, Nab1, Crebzf, Wwc3, Pias2, Nkapd1, Vps35, Slit1, Sh3rf1,
Klhl13, Thnsl2, C7h19orf25, Dzip3, Esr1, Ogfod3, Slc2a8, Npffr2, Rims1, Dmrt2, Zc3h7a, Ptprj, Appl1, Cndp2, Lman2, Itgav, Pcsk1n, Cdkl4, Cdh12, Arid2, Glg1, Arid1b, Macc1, Psmc4, Wdr12,
Atf7ip, Slc4a5, Gcc2, R3hdm1, Fdps, Hdac5, Cdc25a, Gpat2, Ctcf, Slc7a9, C2, Slc7a4, Prkar2b, Agl, Orc1, Mrrf, Maco1, Pwp2, Abi3, Stk11, Pdzd7, Slc19a3, C8b, Chtf18, Tpp2,
Paxbp1, Cd5l, Psmc1, Myo10, Rpl3l, Tbx18, Kif21b, Las1l, P4ha3, C18h18orf54, Slx4ip, Mphosph10, Fancm, Rab1b, Ripk4, Nlrx1, Capn9, Smarca2, Caskin2, Alkbh6, Il16, Epha6, Slc35f6, Gba3, Atl2,
Slc7a10, Col28a1, C13h1orf115, Psrc1, Wac, Dhx8, Zfp385d, Chordc1, Gps1, Pclo, Cacna2d4, Hspbap1, Strn4, Slc30a6, Pikfyve, Ghitm, Ccm2l, Slc25a37, Cers4, Cacnb2, Itgb5, Prkdc, Slc15a2, Cmas, Gatad2b,
Parp1, Brip1, Ero1b, Cntnap5b, Arhgap18, Slc39a14, Plg, Ilrun, Enpp3, Dohh, Timd4, Adprh, Atp11c, Nosip, Cfap65, Dmrt3, Rasgrp2, Ccdc66, Foxp1, Slc25a21, Marchf1, Dsn1, Sf3b2, Net1, Met,
Kif18b, Ubxn11, Csmd1, Arl6, Mal, Izumo4, Pclaf, Col1a2, Mtmr11, Ccdc6, Piezo1, Smad1, Ccdc110, Dhx16, Rasd1, Mkrn1, Cmya5, Pnisr, Hinfp, B4galnt2, Tgm4, Sgsm2, Trim9, Kdelr1, Tbc1d9b,
Pcnx2, Emc1, Arhgap4, Cep85, Ist1, Top1, Ubap1, St3gal2, Snap47, Mrgprx2, Ppp1r12b, Herc3, Zdhhc13, Snx5, Myo15b, Gpld1, Slc36a4, Tmem132d, Epb41, Plod1, Itga2, Catspere, Tdrkh, Nbeal1, Mcam,
Hif3a, Pde1c, Ddx54, Arhgap44, Pgbd1, Gpsm1, Il7, Slc29a3, Cxcl3, Pik3r2, Kcnk13, Rab11fip1, Elapor2, Tcf7l1, Clk1, Cenpq, Ice2, Nrdc, Nedd4l, Mppe1, Dnajc11, Abtb2, Vat1l, Rbm19, Rasal1,
Pdgfd, Mybph, Fut8, Apex2, Wdr1, Efr3a, Adgrb3, Borcs5, Marchf9, Gfra3, Tfdp1, Dusp12, Fbxw11, Slc6a11, Sema4d, Cnga4, Klf6, Unc5b, Cluh, Smarcal1, Fmr1, Sycp2l, Ngef, Cox6b1, Lilrb4,
Nup188, Dnah2, Cds2, Als2cl, Ncoa3, Serpinf1, Rsf1, Aars2, Dmpk, Nup85, Minar1, Drd4, Serbp1, Cadps, Eif2b4, Ddx49, Snrnp70, Gpr179, R3hcc1l, Ppie, Bdkrb2, C5, Pcgf1, Pum1, Il9r,
Dcc, Cd46, Drg2, Polr2h, Letmd1, Gpm6a, Calm2, Fcrl5, Lhfpl1, Ntn4, Msn, Lrrc40, Dgkh, Tasp1, Esco1, Efr3b, Pip4k2a, Ap1b1, Pip4k2b, Nek1, Dnm1, Slc16a3, Cyp2c11, Macf1, Aff1,
Slc12a2, Tmprss11f, Anapc13, Dock9, Gprc5b, Zfp777, Wbp2, Msln, Map4, Akap8l, Dynlt4, Krt6c, Zfp34, Mroh1, Shroom1, Cyb561d1, Ehhadh, Mapk14, Bora, Tuba4a, Trip6, Pfas, Gmfg, Drosha, Eps8l2,
Papola

Shown not to apply (4):
- Ercc6 : no association, ISO PMID:18789574
- Mlh1 : no association, ISO PMID:21093954
- Nat2 : no association, ISO PMID:15808403
- Xrcc1 : no association, ISO PMID:15705867

Identifier: DOID:1324
Synonyms: cancer of lung; cancer of the lung; lung cancers; MAP3K8-RELATED CONDITION; PPP2R1B-RELATED CONDITION; pulmonary cancer
Parent terms: is a respiratory system cancer; is a Lung Neoplasms
Child terms with annotated genes: bronchus cancer (2284); lung carcinoma (2293); pulmonary blastoma (5); adenosquamous lung carcinoma (1); pulmonary neuroendocrine tumor (2); lung metastasis (32)
